Organism: Homo sapiens
Source: miEAA, miRPathDB Reactome mature

microRNAs (6):
hsa-miR-195-5p hsa-miR-4313 hsa-miR-34a-3p hsa-miR-4659a-3p hsa-miR-20a-5p hsa-miR-4659b-3p

microRNA set: Loss of MECP2 binding ability to the NCoR/SMRT complex
